Organism: Macaca mulatta
Source: Gene Ontology annotations
Aspect: biological process
Evidence codes: IBA biological aspect of ancestor

Genes annotated directly (1):
- NCMAP (non-compact myelin associated protein): involved in, IBA

GO term: peripheral nervous system myelin formation
The process in which the wraps of cell membrane that constitute myelin are laid down around an axon by Schwann cells in the peripheral nervous system.
Identifier: GO:0032290
Synonyms: myelin formation in peripheral nervous system; peripheral nervous system myelin sheath formation
Parent terms: is a myelin assembly; part of myelination in peripheral nervous system
